GO term: negative regulation of translational initiation
Species: Danio rerio
Database: Gene Ontology annotations
Description: Any process that stops, prevents, or reduces the frequency, rate or extent of translational initiation.
Identifier: GO:0045947
Synonyms: down regulation of translational initiation; down-regulation of translational initiation; downregulation of translational initiation
Parent terms: is a regulation of translational initiation; is a negative regulation of translation
Regulates: negatively regulates translational initiation
Aspect: biological process
Evidence codes: IBA biological aspect of ancestor; IEA electronic annotation; IMP mutant phenotype

Genes annotated directly (5):
- ago2 (argonaute RISC catalytic component 2): involved in, IEA
- eif4ebp3l (eukaryotic translation initiation factor 4E binding protein 3, like): involved in, IEA; IBA
- gigyf1a (GRB10 interacting GYF protein 1a): involved in, IBA
- gigyf2 (GRB10 interacting GYF protein 2): involved in, IBA
- ybx1 (Y box binding protein 1): acts upstream of or within, IMP PMID:24040511; IMP PMID:29059375
